Organism: Sus scrofa
Source: Gene Ontology annotations
Aspect: molecular function
Evidence codes: IBA biological aspect of ancestor; IEA electronic annotation; ISS sequence or structural similarity

Genes annotated directly (8):
- BEST1 (bestrophin 1): contributes to, IEA | enables, IEA; IBA
- BEST2 (bestrophin 2): enables, IEA; IBA
- BEST3 (bestrophin 3): enables, IEA; IBA
- BEST4 (bestrophin 4): enables, IEA; IBA
- BSND (barttin CLCNK type accessory subunit beta): contributes to, IEA
- CFTR (CF transmembrane conductance regulator): enables, IEA; ISS
- CLIC4: enables, IBA
- OCA2 (OCA2 melanosomal transmembrane protein): enables, IEA; ISS

Genes annotated directly: enables, IBA; IEA (4):
CLCN3, CLCN7, CLCC1, CLIC3

Genes annotated directly: enables, IEA (23):
GABRG2, SLC26A9, LOC106505329, SLC26A8, CLIC2, TTYH1, GABRB2, SLC26A7, CLCN1, CLCNK, TTYH2, LOC100518860, SLC26A11, LOC100152536, CLIC6, SLC1A4, LOC110255845, CLCN4, CLCN6, LOC102167784, GABRB3, TTYH3, CLCA2

Further genes annotated to more specific terms (25):
ANO10, ANO5, ANO8, CLCA1, CLCA4, CLCN2, CLCN5, GABRA1, GABRA3, GABRA5, GABRB1, GABRE, GABRP, GABRQ, GABRR1, GABRR2, GABRR3, GLRA1, GLRA2, GLRA3, GLRB, LOC100512780, LOC100525376, TMC4, VWF

GO term: chloride channel activity
Enables the energy-independent facilitated diffusion of a chloride ion through a transmembrane aqueous pore or channel.
Identifier: GO:0005254
Parent terms: is a monoatomic anion channel activity; is a chloride transmembrane transporter activity
Child terms with annotated genes: intracellularly calcium-gated chloride channel activity (14); voltage-gated chloride channel activity (7); intracellularly ATP-gated chloride channel activity (6); extracellularly glycine-gated chloride channel activity (5); GABA-gated chloride ion channel activity (12); glycine-gated chloride ion channel activity (2); volume-sensitive chloride channel activity (4)
